microRNA set: oxidoreductase activity acting on the CH-NH2 group of donors
Species: Mus musculus
Database: miEAA, miRPathDB GO Molecular function mature

microRNAs (1):
mmu-miR-501-5p
